Organism: Mus musculus (genes given as human orthologs)
Source: ChEA3, literature ChIP-seq library
Content: genes bound by the factor in one published ChIP-seq study

Putative targets (118):
- USP5 (ubiquitin specific peptidase 5)
- ARF4 (ARF GTPase 4)
- EPYC (epiphycan)
- CDCA3 (cell division cycle associated 3)
- SDF2 (stromal cell derived factor 2)
- CKLF (chemokine like factor)
- ADAM9 (ADAM metallopeptidase domain 9)
- GYS1 (glycogen synthase 1)
- MSH5 (mutS homolog 5)
- TAF9 (TATA-box binding protein associated factor 9)
- KHDRBS1 (KH RNA binding domain containing, signal transduction associated 1)
- PLA2G6 (phospholipase A2 group VI)
- HSP90AA1 (heat shock protein 90 alpha family class A member 1)
- SYNGR4 (synaptogyrin 4)
- CNTROB (centrobin, centriole duplication and spindle assembly protein)
- SPSB3 (splA/ryanodine receptor domain and SOCS box containing 3)
- CIC (capicua transcriptional repressor)
- CALM2 (calmodulin 2)
- FLACC1 (flagellum associated containing coiled-coil domains 1)
- KLF9 (KLF transcription factor 9)
- CEP43 (centrosomal protein 43)
- ZSCAN2 (zinc finger and SCAN domain containing 2)
- DKKL1 (dickkopf like acrosomal protein 1)
- DVL2 (dishevelled segment polarity protein 2)
- PHF23 (PHD finger protein 23)
- KAT7 (lysine acetyltransferase 7)
- TEAD2 (TEA domain transcription factor 2)
- SCOC (short coiled-coil protein)
- NCOA5 (nuclear receptor coactivator 5)
- TMEM143 (transmembrane protein 143)
- SNX1 (sorting nexin 1)
- TM9SF3 (transmembrane 9 superfamily member 3)
- CATSPERT (catsper channel auxiliary subunit tau)
- ZFAND3 (zinc finger AN1-type containing 3)
- SCPEP1 (serine carboxypeptidase 1)
- POLH (DNA polymerase eta)
- DYNLT2 (dynein light chain Tctex-type 2)
- CBLL1 (Cbl proto-oncogene like 1)
- TRAPPC1 (trafficking protein particle complex subunit 1)
- SYCP1 (synaptonemal complex protein 1)
- SNRNP70 (small nuclear ribonucleoprotein U1 subunit 70)
- MATR3 (matrin 3)
- DNAJA3 (DnaJ heat shock protein family (Hsp40) member A3)
- RNF8 (ring finger protein 8)
- EXOSC3 (exosome component 3)
- LRRC61 (leucine rich repeat containing 61)
- IRF4 (interferon regulatory factor 4)
- EXOC8 (exocyst complex component 8)
- PFKP (phosphofructokinase, platelet)
- HCCS (holocytochrome c synthase)
- CLIC1 (CLIC family member 1)
- TXNDC12 (thioredoxin domain containing 12)
- RFX5 (regulatory factor X5)
- GOLGA1 (golgin A1)
- TK2 (thymidine kinase 2)
- SUB1 (SUB1 regulator of transcription)
- GALNT4 (polypeptide N-acetylgalactosaminyltransferase 4)
- YY1 (YY1 transcription factor)
- KCNAB3 (potassium voltage-gated channel subfamily A regulatory beta subunit 3)
- CDC20 (cell division cycle 20)
- SKP2 (S-phase kinase associated protein 2)
- PIWIL1 (piwi like RNA-mediated gene silencing 1)
- SLC13A3 (solute carrier family 13 member 3)
- UBE2T (ubiquitin conjugating enzyme E2 T)
- DMD (dystrophin)
- POC1B (POC1 centriolar protein B)
- CCNB3 (cyclin B3)
- RAB8A (RAB8A, member RAS oncogene family)
- ARHGAP19 (Rho GTPase activating protein 19)
- RANBP17 (RAN binding protein 17)
- HNRNPUL1 (heterogeneous nuclear ribonucleoprotein U like 1)
- CSHL1 (chorionic somatomammotropin hormone like 1)
- ADAM32 (ADAM metallopeptidase domain 32)
- MOAP1 (modulator of apoptosis 1)
- MT2A (metallothionein 2A)
- BRD8 (bromodomain containing 8)
- UBE2S (ubiquitin conjugating enzyme E2 S)
- PLEKHA3 (pleckstrin homology domain containing A3)
- SUPT6H (SPT6 homolog, histone chaperone and transcription elongation factor)
- KIF20A (kinesin family member 20A)
- PABPC1 (poly(A) binding protein cytoplasmic 1)
- PRPF19 (pre-mRNA processing factor 19)
- NRBF2 (nuclear receptor binding factor 2)
- TBL2 (transducin beta like 2)
- XPO5 (exportin 5)
- HNRNPLL (heterogeneous nuclear ribonucleoprotein L like)
- FKBP7 (FKBP prolyl isomerase 7)
- AURKA (aurora kinase A)
- COA3 (cytochrome c oxidase assembly factor 3)
- GBF1 (golgi brefeldin A resistant guanine nucleotide exchange factor 1)
- PEF1 (penta-EF-hand domain containing 1)
- CORO7 (coronin 7)
- TRIM59 (tripartite motif containing 59)
- MAT2A (methionine adenosyltransferase 2A)
- WIZ (WIZ zinc finger)
- CEP85 (centrosomal protein 85)
- PPP1R11 (protein phosphatase 1 regulatory inhibitor subunit 11)
- LIN7A (lin-7 cell polarity scaffold A)
- NEK2 (NIMA related kinase 2)
- PSPC1 (paraspeckle component 1)
- CNTD1 (cyclin N-terminal domain containing 1)
- ODF4 (outer dense fiber of sperm tails 4)
- UBB (ubiquitin B)
- RAD17 (RAD17 checkpoint clamp loader component)
- PITX3 (paired like homeodomain 3)
- NOL8 (nucleolar protein 8)
- CDCA8 (cell division cycle associated 8)
- FBP1 (fructose-bisphosphatase 1)
- CLPTM1 (CLPTM1 regulator of GABA type A receptor forward trafficking)
- BTF3L4 (basic transcription factor 3 like 4)
- MED6 (mediator complex subunit 6)
- PPM1G (protein phosphatase, Mg2+/Mn2+ dependent 1G)
- ILF3 (interleukin enhancer binding factor 3)
- GOLGA7 (golgin A7)
- CGGBP1 (CGG triplet repeat binding protein 1)
- NUBP2 (NUBP iron-sulfur cluster assembly factor 2, cytosolic)
- RALGPS2 (Ral GEF with PH domain and SH3 binding motif 2)
- UPF1 (UPF1 RNA helicase and ATPase)

Experiment (factor, PMID, method, cell type, species): MYBL1 21750041 CHIPCHIP SPERMATOCYTES MOUSE
